Organism: Homo sapiens
Source: LncTarD

Negatively regulated targets (1):
- LINC01089 (long independently transcribed non-coding RNA 1089): Breast cancer, histone modification, cell metastasis(-); Ovarian cancer, cell proliferation(+);cell invasion(+);cell migration(+); PMID 27485121, 31062668

Regulator (lncRNA or gene): EGF (epidermal growth factor)
